cytoskeleton
Candida tropicalis MYA-3404, Gene Ontology annotations

A cellular structure that forms the internal framework of eukaryotic and prokaryotic cells. The cytoskeleton includes intermediate filaments, microfilaments, microtubules, the microtrabecular lattice, and other structures characterized by a polymeric filamentous nature and long-range order within the cell. The various elements of the cytoskeleton not only serve in the maintenance of cellular shape but also have roles in other cellular functions, including cellular movement, cell division, endocytosis, and movement of organelles.

Identifier: GO:0005856
Parent terms: is a intracellular membraneless organelle
Child terms with annotated genes: septin ring (10); actin cytoskeleton (18); microtubule cytoskeleton (24); cortical cytoskeleton (12); septin cytoskeleton (12); split septin rings (1); tubulin complex (1); polymeric cytoskeletal fiber (6)
Aspect: cellular component
Evidence codes: IEA electronic annotation

Genes annotated directly: located in, IEA (6):
- ARC40 (Arc40p)
- ARC15 (Arc15p)
- ARC35 (Arc35p)
- ARP3 (actin-related protein 3)
- ARC19 (Arc19p)
- ARC18 (Arc18p)

Further genes annotated to more specific terms (51):
ACT1, BNI1, BNR1, CDC10, CDC11, CDC12, CDC14, CDC15, CDC3, CDC5, CTRG_00235, CTRG_00516, CTRG_00669, CTRG_00965, CTRG_02518, CTRG_03126, CTRG_04604, CTRG_05105, CTRG_05899, CTRG_06087, DAD2, DBF2, GIN4, HSL1, INT1,
IQG1, KAR3, KIP1, KIP2, KIP3, KIP4, MYO1, MYO2, MYO5, NAP1, PFY1, PGA63, RGA2, RVS167, SAC6, SEP7, SLA2, SMT3, SPC98, SPR3, TEM1, TUB1, TUB2, TUB4, USO5,
WAL1
